GO term: sphingolipid 8-(E/Z)-desaturase activity
Species: Arabidopsis thaliana
Database: Gene Ontology annotations
Description: Catalysis of the reaction: an N-acyl-(4R)-4-hydroxysphinganine + 2 Fe(II)-[cytochrome b5] + 2 H+ + O2 = a (4R,8E)-4-hydroxysphingenine ceramide + 2 Fe(III)-[cytochrome b5] + 2 H2O or an N-acyl-(4R)-4-hydroxysphinganine + 2 Fe(II)-[cytochrome b5] + 2 H+ + O2 = (4R,8Z)-4-hydroxysphing-8-enine ceramide + 2 Fe(III)-[cytochrome b5] + 2 H2O. This results in the formation of a double bond between C8 and C9 of the long chain base of a sphingolipid.
Identifier: GO:0052631
Synonyms: 8 fatty acid desaturase; 8-sphingolipid desaturase; sphingolipid delta-8 desaturase activity
Parent terms: is a oxidoreductase activity, acting on paired donors, with oxidation of a pair of donors resulting in the reduction of molecular oxygen to two molecules of water
Aspect: molecular function
Evidence codes: IDA direct assay; IEA electronic annotation; IMP mutant phenotype

Genes annotated directly (2):
- SLD1 (Fatty acid/sphingolipid desaturase): enables, IDA PMID:9786850; IEA
- SLD2 (Fatty acid/sphingolipid desaturase): enables, IMP PMID:22023480; IEA
